Organism: Homo sapiens
Source: miEAA, miRTarBase mature

microRNAs (8):
hsa-miR-216b-3p, hsa-miR-218-5p, hsa-miR-34a-5p, hsa-miR-503-5p, hsa-miR-598-5p, hsa-miR-603, hsa-miR-8088, hsa-miR-8485

microRNA set: ANK3
